Organism: Homo sapiens
Source: TFLink, small- and large-scale evidence (part 1 of 2)

Targets (5163):
AAAS, AAGAB, AAK1, AAMDC, AAMP, AANAT, AAR2, AARS1, AARS2, AARSD1, AASDH, ABCA5, ABCA7, ABCB10, ABCB6, ABCB7, ABCB9, ABCC10, ABCC3, ABCD1, ABCD4, ABCE1, ABHD10, ABHD12, ABHD13,
ABHD14A, ABHD14A-ACY1, ABHD14B, ABHD16A, ABHD17B, ABITRAM, ABLIM1, ABLIM2, ABLIM3, ABRAXAS2, ABT1, ACAA1, ACACA, ACAD10, ACAD11, ACAD9, ACADM, ACADSB, ACBD3, ACBD4, ACBD5, ACBD6, ACCS, ACER2, ACHE,
ACIN1, ACLY, ACO2, ACOT13, ACOX1, ACOX2, ACOX3, ACP2, ACP7, ACSL3, ACSL5, ACSS2, ACTB, ACTL6A, ACTN1, ACTN4, ACTR10, ACTR1A, ACTR2, ACTR3, ACTR6, ACVR1C, ADAM17, ADAM22, ADAMTS17,
ADAP2, ADAR, ADAT1, ADAT2, ADCK5, ADCY9, ADGRB2, ADGRE2, ADGRE5, ADGRF1, ADGRG7, ADH5, ADHFE1, ADIPOR1, ADIRF, ADM, ADNP, ADPGK, ADPRHL1, ADRM1, ADSL, AEBP2, AFF1, AFG2A, AFG2B,
AFTPH, AGAP3, AGBL3, AGBL5, AGFG1, AGGF1, AGO3, AGPS, AHCTF1, AHCYL1, AHCYL2, AHDC1, AHSA1, AHSA2P, AIDA, AIMP1, AIMP2, AIRIM, AJUBA, AK2, AK6, AKAP1, AKAP12, AKAP3, AKAP9,
AKIRIN2, AKNAD1, AKR1A1, ALAD, ALAS1, ALCAM, ALDH16A1, ALDH1A2, ALDH3A2, ALDH3B1, ALDH7A1, ALDOA, ALG1, ALG10, ALG10B, ALG13, ALG14, ALG2, ALG3, ALG5, ALG8, ALKBH1, ALKBH2, ALKBH3, ALKBH6,
ALKBH8, ALOX12B, ALOXE3, AMBRA1, AMD1, AMDHD1, AMOTL2, AMPD3, ANAPC1, ANAPC10, ANAPC13, ANAPC15, ANAPC16, ANAPC2, ANAPC5, ANG, ANGPTL4, ANK1, ANKFY1, ANKLE2, ANKMY1, ANKMY2, ANKRA2, ANKRD10, ANKRD11,
ANKRD12, ANKRD13A, ANKRD13C, ANKRD13C-DT, ANKRD16, ANKRD17, ANKRD18A, ANKRD23, ANKRD26, ANKRD28, ANKRD36B, ANKRD40, ANKRD46, ANKRD54, ANKRD62, ANKS1A, ANKS6, ANO6, ANO8, ANP32E, ANXA1, ANXA11, ANXA2, ANXA2R, ANXA4,
AOPEP, AP1G1, AP1G2, AP1M1, AP2B1, AP2M1, AP2S1, AP3B1, AP3D1, AP3M2, AP3S1, AP3S2, AP4B1, AP4M1, AP5Z1, APBA1, APBA3, APBB2, APBB3, APC, APEX1, API5, APIP, APMAP, APOBEC3C,
APOBEC3D, APOL2, APOLD1, APOM, APOOL, APPBP2, APPL2, APTX, AQP6, AQP7, AQR, AREG, AREL1, ARF3, ARF4, ARF5, ARF6, ARHGAP1, ARHGAP21, ARHGAP27, ARHGAP29, ARHGAP32, ARHGAP42, ARHGDIA, ARHGEF1,
ARHGEF12, ARHGEF17, ARHGEF19, ARHGEF2, ARHGEF40, ARHGEF7, ARID1A, ARID2, ARIH1, ARIH2, ARK2N, ARL1, ARL14EP, ARL14EPL, ARL15, ARL16, ARL2, ARL2-SNX15, ARL2BP, ARL4A, ARL4D, ARL6IP1, ARL6IP6, ARMC1, ARMC8,
ARMH1, ARMH3, ARNT, ARPC1A, ARPC3, ARPC5L, ARPP19, ARRB2, ARRDC1, ARRDC3, ARSD, ARSG, ARV1, ASAH1, ASAH2B, ASCC1, ASDURF, ASF1A, ASF1B, ASH1L, ASH2L, ASMTL, ASNS, ASNSD1, ASPSCR1,
ASXL1, ATAD2, ATAD3A, ATAD5, ATAT1, ATE1, ATF1, ATF3, ATF4, ATF5, ATF6, ATF7, ATF7-NPFF, ATF7IP, ATF7IP2, ATG101, ATG12, ATG14, ATG16L1, ATG16L2, ATG4B, ATG4C, ATG5, ATG7, ATM,
ATN1, ATOX1, ATP10D, ATP13A1, ATP13A4, ATP1B1, ATP1B3, ATP23, ATP2B1, ATP2B4, ATP5F1A, ATP5F1B, ATP5F1C, ATP5F1E, ATP5IF1, ATP5MC1, ATP5MC2, ATP5MC3, ATP5MF, ATP5MF-PTCD1, ATP5MJ, ATP5MK, ATP5PD, ATP5PF, ATP5PO,
ATP6V0A1, ATP6V1C1, ATP6V1D, ATP6V1F, ATP6V1G1, ATP6V1G2, ATP6V1G2-DDX39B, ATP7A, ATP8A1, ATP8B1, ATP8B2, ATP8B3, ATPAF2, ATPSCKMT, ATR, ATRIP, ATXN1L, ATXN2, ATXN2L, ATXN3, ATXN7L1, AUNIP, AUP1, AURKA, AURKAIP1,
AURKB, AXL, AZIN2, B2M, B3GALNT2, B3GALT6, B4GALNT4, B4GALT1, B4GALT3, B4GALT4, B4GALT5, B4GALT7, B4GAT1, BABAM1, BABAM2, BAG3, BAG6, BAHCC1, BAIAP2, BAK1, BANF1, BANP, BATF2, BAZ1A, BAZ1B,
BAZ2A, BBC3, BBIP1, BBS1, BBS4, BBS7, BCAP31, BCAR3, BCAS2, BCAS3, BCAS4, BCAT2, BCCIP, BCKDHA, BCKDK, BCL11B, BCL2L13, BCL2L2, BCL6, BCL9, BCL9L, BCLAF1, BCO2, BCORL1, BCS1L,
BDH1, BDKRB2, BDP1, BECN1, BET1, BFAR, BHLHE40, BICDL2, BICRAL, BIN1, BIRC3, BIRC7, BKGD, BLM, BLOC1S1, BLOC1S2, BLTP3B, BLVRA, BLZF1, BMF, BMP4, BMS1, BNIP1, BOD1, BOD1L1,
BOLA1, BORCS5, BORCS7, BORCS7-ASMT, BORCS8, BPGM, BPNT1, BRAF, BRAP, BRCA1, BRCA2, BRD2, BRD4, BRD8, BRF2, BRI3, BRINP3, BRIX1, BRK1, BRMS1, BROX, BRWD1, BSCL2, BSDC1, BSG,
BST2, BTAF1, BTBD10, BTBD19, BTC, BTF3L4, BTG1, BTG2, BTK, BTRC, BUB1B, BUB3, BUD13, BUD23, BUD31, BZW1, BZW2, C11orf68, C11orf98, C12orf43, C12orf57, C12orf76, C14orf119, C14orf93, C15orf61,
C16orf46, C16orf95, C17orf75, C18orf21, C18orf54, C19orf12, C19orf25, C19orf44, C19orf48P, C19orf53, C19orf81, C1D, C1orf105, C1orf53, C1orf74, C21orf91, C22orf46P, C2CD2L, C2CD5, C2orf42, C2orf76, C3orf38, C4orf33, C4orf46, C5orf15,
C5orf34, C6orf120, C6orf52, C6orf62, C6orf89, C8G, C8orf33, C8orf44, C8orf76, C8orf82, C9, C9orf43, C9orf85, CA11, CA13, CA2, CAAP1, CAB39L, CABIN1, CABLES2, CACFD1, CACHD1, CACNA1A, CACNB3, CACTIN,
CACUL1, CACYBP, CADPS2, CAGE1, CALCA, CALCOCO1, CALD1, CALM1, CALM2, CALM3, CALR, CALR3, CAMK2D, CAMKMT, CAMLG, CANX, CAPN10, CAPN12, CAPN3, CAPS2, CAPZA1, CARD10, CARD8, CARF, CARM1,
CARS2, CASC3, CASP7, CASP8, CASZ1, CATSPERD, CATSPERG, CAV1, CBFA2T2, CBFB, CBLN3, CBX3, CBX5, CBX8, CC2D2B, CCAR2, CCDC107, CCDC117, CCDC121, CCDC124, CCDC125, CCDC127, CCDC137, CCDC14, CCDC142,
CCDC163, CCDC174, CCDC191, CCDC194, CCDC24, CCDC25, CCDC38, CCDC43, CCDC47, CCDC51, CCDC57, CCDC59, CCDC66, CCDC71, CCDC77, CCDC85A, CCDC86, CCDC87, CCDC88A, CCDC9, CCDC97, CCL27, CCM2, CCNB1, CCNB1IP1,
CCNB2, CCNC, CCND1, CCND3, CCNDBP1, CCNE2, CCNG1, CCNG2, CCNH, CCNI, CCNK, CCNL1, CCNP, CCNT1, CCP110, CCPG1, CCS, CCSER1, CCT2, CCT3, CCT4, CCT5, CCT6A, CCT6B, CCT7,
CCT8, CD151, CD164, CD22, CD274, CD2BP2, CD300LG, CD44, CD55, CD63, CD68, CDAN1, CDC16, CDC20, CDC23, CDC25A, CDC25B, CDC25C, CDC26, CDC27, CDC37L1, CDC40, CDC42, CDC42EP4, CDC42SE1,
CDC5L, CDC6, CDCA3, CDCA4, CDCA5, CDCA7L, CDCA8, CDCP1, CDH1, CDH22, CDH24, CDHR3, CDIPT, CDK1, CDK11A, CDK12, CDK13, CDK14, CDK20, CDK3, CDK4, CDK5R1, CDK5RAP1, CDK5RAP2, CDK5RAP3,
CDK7, CDKAL1, CDKL2, CDKL3, CDKL4, CDKN1A, CDKN1C, CDKN2AIP, CDKN2C, CDON, CDPF1, CDS2, CDV3, CEACAM1, CEACAM7, CEBPZ, CELF5, CELSR3, CEMIP2, CEMP1, CENATAC, CENPBD1P, CENPC, CENPE, CENPK,
CENPL, CENPN, CENPO, CENPP, CENPQ, CENPT, CENPU, CENPW, CEP112, CEP128, CEP170B, CEP290, CEP350, CEP63, CEP78, CEP85, CEP89, CEP95, CEPT1, CERT1, CES2, CES3, CETN3, CFAP20, CFAP20DC,
CFAP251, CFAP298, CFAP298-TCP10L, CFAP300, CFAP410, CFAP418, CFAP52, CFAP57, CFAP65, CFAP68, CFAP69, CFAP74, CFAP96, CFAP99, CFL1, CGB2, CGGBP1, CGRRF1, CHAC1, CHAMP1, CHCHD1, CHCHD2, CHCHD4, CHCHD5, CHCHD6,
CHCHD7, CHD2, CHD4, CHD6, CHD8, CHMP1B, CHMP2A, CHMP3, CHMP4A, CHMP4B, CHMP6, CHN2, CHP1, CHRAC1, CHRNA5, CHRNE, CHST15, CHSY1, CHTOP, CHUK, CIAO1, CIAO2A, CIAO2B, CIAPIN1, CIB4,
CIC, CILK1, CIMIP5, CIP2A, CIRBP, CISD2, CIT, CITED1, CITED2, CIZ1, CKAP5, CKLF, CKLF-CMTM1, CKS2, CLASP1, CLASP2, CLCF1, CLCN3, CLDN12, CLDN4, CLDN7, CLDND1, CLEC16A, CLHC1, CLIP1,
CLK1, CLK3, CLN8, CLNS1A, CLP1, CLPB, CLPTM1, CLTA, CLTB, CLTC, CLTCL1, CLU, CLUH, CMC1, CMC2, CMPK1, CMTR2, CNBP, CNDP2, CNEP1R1, CNIH1, CNIH2, CNIH4, CNNM2, CNOT1,
CNOT2, CNOT4, CNOT7, CNOT8, CNOT9, CNPY2, CNPY4, CNST, CNTNAP2, COA1, COA4, COA6, COASY, COBLL1, COG4, COG5, COG8, COIL, COL1A1, COL27A1, COL9A2, COMMD1, COMMD10, COMMD2, COMMD3,
COMMD3-BMI1, COMMD5, COMMD9, COMT, COP1, COPG1, COPS2, COPS3, COPS4, COPS5, COPS7B, COPS8, COPZ1, COQ2, COQ3, COQ4, COQ5, COQ6, COQ8A, COQ9, CORO1A, CORO1C, CORO2A, COX10, COX11,
COX14, COX15, COX16, COX20, COX4I1, COX5A, COX6A1, COX6B1, COX6C, COX7A2, COX7A2L, COX7C, COXFA4, CPAP, CPE, CPEB2, CPEB4, CPLX2, CPNE1, CPOX, CPS1, CPSF2, CPSF7, CPVL, CRADD,
CRBN, CREB1, CREB3, CREB3L4, CREBL2, CRELD1, CREM, CRHR1, CRISPLD2, CRLF3, CRLS1, CRTAP, CRTC2, CRYBG1, CRYZ, CRYZL1, CSDE1, CSHL1, CSK, CSKMT, CSNK1G3, CSNK2A1, CSPP1, CSRNP1, CSRNP2,
CST6, CSTF1, CSTF2T, CSTF3, CSTPP1, CT62, CTBP2, CTCF, CTDNEP1, CTDP1, CTDSP2, CTDSPL, CTDSPL2, CTHRC1, CTNNA1, CTNNA3, CTNNB1, CTNNBL1, CTNND1, CTPS1, CTPS2, CTR9, CTSA, CTSB, CTSC,
CTU1, CUEDC1, CUEDC2, CUL2, CUL3, CUL4A, CUL5, CUTA, CUTC, CWC15, CWC22, CWC25, CWC27, CWF19L1, CXCL2, CXXC1, CXXC5, CYB561, CYB561A3, CYB561D2, CYB5B, CYB5D1, CYB5D2, CYC1, CYCS,
CYP24A1, CYP26B1, CYP2R1, CYP51A1, CYREN, CYRIB, CYSTM1, CYTH1, CZIB, DAB1, DAB2, DALRD3, DAPL1, DAZAP1, DBF4B, DBI, DBP, DBR1, DBT, DCAF12, DCAF13, DCAF17, DCAF7, DCAKD, DCBLD1,
DCBLD2, DCLRE1A, DCLRE1B, DCLRE1C, DCP1A, DCPH1, DCTN1, DCTN5, DCTN6, DCUN1D3, DCUN1D5, DDB1, DDIT3, DDIT4, DDR1, DDRGK1, DDX1, DDX18, DDX19A, DDX19B, DDX20, DDX21, DDX23, DDX31, DDX39A,
DDX39B, DDX3X, DDX41, DDX42, DDX46, DDX47, DDX5, DDX50, DDX51, DDX55, DDX59, DDX6, DDX60L, DECR1, DEDD, DEDD2, DEF6, DEF8, DEFB123, DENND2C, DENND4A, DENR, DEPDC1, DEPDC5, DEPDC7,
DEPP1, DERL1, DESI2, DET1, DFFA, DGAT1, DGCR8, DGKD, DGKG, DHCR24, DHDDS, DHDH, DHODH, DHRS1, DHRS13, DHRS4L2, DHX16, DHX29, DHX33, DHX36, DHX38, DHX40, DHX8, DHX9, DIAPH1,
DIAPH3, DIDO1, DIMT1, DIP2B, DIP2C, DIS3, DISC1, DKK1, DLAT, DLD, DLG2, DLL4, DLST, DMAC2, DMAP1, DMGDH, DMKN, DMPK, DNA2, DNAAF10, DNAAF11, DNAAF19, DNAAF3, DNAAF5, DNAH14,
DNAH2, DNAJA1, DNAJA2, DNAJB1, DNAJB12, DNAJB2, DNAJB4, DNAJB9, DNAJC10, DNAJC11, DNAJC14, DNAJC17, DNAJC19, DNAJC2, DNAJC24, DNAJC25, DNAJC25-GNG10, DNAJC27, DNAJC28, DNAJC30, DNAJC7, DNAJC8, DNAL1, DNM1L, DNMBP,
DNTTIP2, DOHH, DOP1A, DOT1L, DPAGT1, DPCD, DPEP1, DPH1, DPH3, DPH5, DPH6, DPM1, DPM2, DPP3, DPP8, DPP9, DPY19L3, DPY19L4, DPY30, DR1, DRAM2, DRAP1, DRC12, DRC4, DRC9,
DRG2, DSCAML1, DSN1, DST, DSTYK, DTD1, DTD2, DTL, DTWD1, DTX4, DUS1L, DUS2, DUS3L, DUS4L, DUSP1, DUSP11, DUSP19, DUSP22, DUSP4, DUSP5, DUSP6, DUT, DVL2, DXO, DYM,
DYNC1I2, DYNC1LI1, DYNC2I1, DYNC2I2, DYNC2LI1, DYNLT2, DYNLT2B, DYNLT4, DYRK1A, DYRK4, DZANK1, DZIP3, E2F6, E4F1, EAPP, EBAG9, EBNA1BP2, ECD, ECE2, ECHDC1, ECI1, ECSIT, EDAR, EDC3, EDC4,
EDRF1, EEF1A1, EEF1AKMT1, EEF1AKMT2, EEF1AKMT3, EEF1AKMT4, EEF1AKMT4-ECE2, EEF1E1, EEF1E1-BLOC1S5, EEF1G, EEF2, EEF2K, EEFSEC, EFCAB5, EFCAB7, EFEMP2, EFNB1, EFTUD2, EGLN3, EGR3, EHD1, EHD4, EHHADH, EHMT1, EI24,
EIF1, EIF1AD, EIF1B, EIF2A, EIF2AK3, EIF2B1, EIF2B3, EIF2B4, EIF2B5, EIF2D, EIF2S1, EIF3B, EIF3D, EIF3E, EIF3F, EIF3G, EIF3H, EIF3J, EIF3K, EIF3L, EIF3M, EIF4A1, EIF4A2, EIF4A3, EIF4B,
EIF4E2, EIF4E3, EIF4G2, EIF4G3, EIF5, EIF5B, ELAVL1, ELF1, ELF2, ELF3, ELK3, ELK4, ELMO1, ELMO3, ELMOD3, ELN, ELOC, ELOVL1, ELOVL6, ELP1, ELP2, ELP5, EMC1, EMC10, EMC2,
EMC3, EMC4, EMC6, EMC7, EMC8, EMC9, EME1, EME2, EMG1, EML6, EMSY, EMX1, ENC1, ENDOG, ENDOV, ENO1, ENPP3, ENTPD6, ENTR1, ENTREP1, ENTREP3, ENY2, EOGT, EP300, EP400,
EPB41L4B, EPC1, EPG5, EPHA2, EPHB3, EPHB4, EPHB6, EPM2AIP1, EPN1, EPN3, EPOR, EPRS1, EPS15, EPS8, ERAL1, ERAP1, ERBIN, ERC1, ERCC1, ERCC3, ERCC5, ERCC6L2, EREG, ERH, ERI1,
ERI2, ERLIN1, ERLIN2, ERMARD, ERMN, ERN1, ERO1B, ERP29, ERP44, ERV3-1, ERVK3-1, ESD, ESF1, ESR2, ESRP1, ESRRA, ESS2, ESYT1, ETAA1, ETF1, ETFA, ETFBKMT, ETFDH, ETHE1, ETS1,
ETV2, ETV6, EVPL, EWSR1, EXD1, EXD2, EXOC2, EXOC7, EXOC8, EXOG, EXOSC1, EXOSC10, EXOSC3, EXOSC4, EXOSC5, EXOSC6, EXOSC7, EXOSC8, EXOSC9, EYA3, EZR, F12, F2RL1, F3, FA2H,
FAAH, FAAH2, FAAP20, FAAP24, FADS1, FADS2, FAF1, FAHD1, FAM110C, FAM114A2, FAM117A, FAM133B, FAM135A, FAM149B1, FAM161B, FAM162A, FAM168A, FAM168B, FAM171B, FAM174A, FAM185A, FAM187A, FAM204A, FAM20B, FAM222B,
FAM227B, FAM229B, FAM43A, FAM53C, FAM81A, FAM8A1, FAN1, FANCA, FANCC, FANCD2, FANCI, FANK1, FARSA, FASN, FASTKD1, FASTKD2, FASTKD3, FASTKD4, FASTKD5, FAT1, FAU, FBH1, FBXL16, FBXL17, FBXL19,
FBXL3, FBXL5, FBXL9P, FBXO15, FBXO22, FBXO28, FBXO31, FBXO34, FBXO36, FBXO38, FBXO4, FBXO46, FBXO5, FBXW11, FBXW2, FBXW5, FBXW8, FBXW9, FCF1, FCGRT, FCHSD2, FDPS, FDXACB1, FDXR, FEM1A,
FEM1B, FEN1, FER, FERMT2, FEZ2, FGF7, FGF8, FGFR1OP2, FGGY, FHAD1, FHIP1A, FHL2, FIBP, FIS1, FITM2, FIZ1, FKBP10, FKBP2, FKBP7, FKBP8, FKTN, FLII, FLNA, FLOT1, FLT3LG,
FLYWCH1, FMC1, FNBP4, FNDC3B, FNTA, FNTB, FOS, FOSB, FOSL1, FOSL2, FOXA3, FOXD1, FOXF1, FOXJ3, FOXK2, FOXO3, FOXP2, FOXRED1, FRA10AC1, FRAS1, FRAT1, FRG1, FRMD5, FRS3, FSCN1,
FSD1L, FSIP1, FTCD, FTH1, FTL, FTO, FTSJ3, FUBP1, FUS, FUT2, FUT4, FUT8, FXN, FXR1, FXYD5, FYRD1, FZD1, FZR1, G2E3, G3BP1, G6PC3, GABARAP, GABPA, GABPB1, GABPB2,
GADD45A, GADD45B, GALE, GALK2, GALM, GALNS, GALNT10, GALNT7, GALNT9, GAN, GANAB, GANC, GAPDH, GAR1, GARIN5A, GARNL3, GARRE1, GARS1, GART, GAS7, GATA3, GATB, GATC, GATM, GBA1,
GCAT, GCC2, GCLC, GDAP1, GDF15, GDF9, GEMIN5, GEMIN6, GEN1, GFI1B, GFM1, GFM2, GFRA2, GGA1, GGA3, GGCT, GGCX, GGNBP2, GH1, GHDC, GHITM, GID4, GID8, GIN1, GINS1,
GINS3, GINS4, GIPC2, GJA3, GK5, GLA, GLB1L, GLG1, GLI1, GLI2, GLIPR1L1, GLIPR1L2, GLIS3, GLMN, GLO1, GLOD4, GLS, GLT8D2, GLUD1, GLUL, GMFB, GMNN, GMPPA, GMPR2, GNA11,
GNAI2, GNAI3, GNAL, GNB1L, GNB2, GNG7, GNL1, GNL2, GNL3, GNPDA1, GNPDA2, GNPNAT1, GNPTAB, GOLGA3, GOLGA8B, GOLIM4, GOLM2, GON4L, GORAB, GORASP1, GORASP2, GOSR1, GOSR2, GOT1, GOT2,
GPALPP1, GPAM, GPAT4, GPATCH11, GPATCH2, GPATCH3, GPATCH4, GPATCH8, GPBP1L1, GPHN, GPHRA, GPHRB, GPN1, GPN3, GPR137, GPR157, GPR160, GPR19, GPR21, GPR63, GPRC5A, GPRC5B, GPRC5C, GPS2, GPSM2,
GPX1, GRAMD1B, GRB2, GRHL2, GRHL3, GRIN2A, GRIN2B, GRIN3B, GRK4, GRPEL1, GRPEL2, GRSF1, GRWD1, GSDMD, GSE1, GSPT1, GSR, GSS, GSTA4, GSTCD, GSTK1, GSTO2, GSTP1, GTF2A1, GTF2A2,
GTF2B, GTF2H1, GTF2H2C, GTF2H3, GTF2H4, GTF2H5, GTF2I, GTF3C2, GTF3C3, GTF3C5, GTF3C6, GTPBP10, GTPBP3, GTPBP8, GTSF1, GUCD1, GUF1, GUK1, GULP1, GUSB, GYS1, GZF1, H1-10, H1-2, H1-4,
H2AC11, H2AC12, H2AC14, H2AC20, H2AC21, H2AC25, H2AC4, H2AC6, H2AC7, H2AJ, H2AX, H2AZ1, H2BC11, H2BC12, H2BC13, H2BC14, H2BC15, H2BC17, H2BC18, H2BC21, H2BC26, H2BC4, H2BC5, H3-3A, H3C1,
H3C15, H4C1, HACD1, HADH, HADHA, HADHB, HAGH, HAP1, HAPSTR1, HARS1, HARS2, HAS2, HAT1, HAUS1, HAUS2, HAUS5, HAUS6, HAUS8, HBE1, HBG2, HBP1, HBS1L, HCFC1R1, HCFC2, HDAC10,
HDAC11, HDAC2, HDAC4, HDAC7, HDDC2, HDGF, HDHD2, HDLBP, HEATR1, HEATR3, HEATR5A, HEATR5B, HECA, HECTD1, HECTD3, HECTD4, HECW2, HELQ, HELZ, HEMK1, HEMK2, HERC3, HERC5, HERPUD1, HES1,
HEXA, HEXIM1, HEXIM2, HGH1, HGS, HIBCH, HIF1AN, HIGD2A, HIGD2B, HIKESHI, HINFP, HINT1, HINT3, HIPK1, HIPK3, HIRA, HIVEP1, HIVEP3, HJV, HLA-DMA, HLTF, HM13, HMBOX1, HMG20A, HMGA1,
HMGA2, HMGB1, HMGB2, HMGCL, HMGCR, HMGN1, HMGN4, HMGXB3, HMMR, HMOX2, HNRNPA0, HNRNPA1, HNRNPA2B1, HNRNPAB, HNRNPC, HNRNPD, HNRNPDL, HNRNPF, HNRNPH1, HNRNPH2, HNRNPH3, HNRNPK, HNRNPLL, HNRNPM, HNRNPR,
HNRNPUL1, HNRNPUL2, HNRNPUL2-BSCL2, HOMER1, HOMER3, HOOK1, HOOK2, HOXA13, HOXB3, HOXB6, HOXB7, HOXB9, HPS1, HPS4, HPS5, HPS6, HRH1, HROB, HS2ST1, HS3ST1, HSBP1, HSD11B1L, HSD17B11, HSD17B12, HSD3B7,
HSDL2, HSH2D, HSP90AA1, HSP90AB1, HSP90B1, HSPA1A, HSPA1B, HSPA4, HSPA5, HSPA6, HSPA8, HSPA9, HSPB1, HSPD1, HSPE1, HSPE1-MOB4, HSPH1, HTD2, HTR5A, HTRA2, HUS1, HVCN1, HYAL2, HYAL3, HYCC1,
HYCC2, HYPK, IARS1, IBA57, ICE1, ICE2, ICMT, ID1, ID2, ID3, IDH1, IDH3B, IDI1, IDS, IER2, IER3, IER3IP1, IER5, IER5L, IFI30, IFITM3, IFNAR1, IFNGR1, IFRD1, IFRD2,
IFT122, IFT20, IFT25, IFT38, IFT46, IFT56, IFT70A, IFT70B, IFTAP, IGF1, IGF2R, IGFBP3, IGHMBP2, IGLV1-51, IGLV6-57, IGSF9, IK, IKZF4, IKZF5, IL10RA, IL12A, IL18, IL20, IL34, IL4I1,
IL5, IL6, IL6ST, ILDR1, ILF2, ILF3, ILK, ILKAP, IMPA1, IMPDH2, ING1, ING4, INHBA, INKA1, INKA2, INO80, INO80B, INO80B-WBP1, INO80C, INPP5B, INPP5F, INPP5K, INSIG2, INSYN2B, INTS12,
INTS13, INTS14, INTS2, INTS4, INTS5, INTS6, INTS7, INTS8, INTS9, INVS, IP6K1, IP6K2, IPO11, IPO13, IPO4, IPO7, IPO8, IPPK, IQANK1, IQCC, IQCH, IQCK, IRAK4, IREB2, IRF2BP1,
IRF2BPL, IRF9, IRGQ, ISG20L2, ISL2, ISLR2, IST1, ISY1, ISYNA1, ITFG2, ITGA1, ITGA3, ITGA5, ITGA7, ITGAV, ITGB1, ITGB3BP, ITGB5, ITLN2, ITPR1, ITPRIP, ITSN1, IVNS1ABP, IZUMO4, JAG1,
JAGN1, JAK2, JMJD1C, JMJD4, JMJD6, JMY, JOSD1, JOSD2, JPT1, JRK, JSRP1, JUN, JUNB, JUND, KANSL1, KANSL2, KANSL3, KARS1, KAT14, KAT5, KAT6A, KAT6B, KAT7, KAT8, KATNA1,
KATNBL1, KBTBD4, KBTBD6, KBTBD7, KCNH1, KCNIP2, KCNJ11, KCNJ12, KCNK5, KCNN4, KCNQ2, KCTD1, KCTD10, KCTD14, KCTD16, KCTD2, KCTD20, KCTD5, KDELR1, KDF1, KDM1A, KDM2A, KDM3A, KDM3B, KDM4A,
KDM4B, KDM4C, KDM4D, KDM5A, KDM5B, KDM5C, KDM8, KDSR, KHDC1, KHDC4, KHNYN, KIAA0319, KIAA0319L, KIAA0513, KIAA0586, KIAA0753, KIAA0825, KIAA1143, KIAA1191, KIAA1671, KIAA1958, KIDINS220, KIF11, KIF14, KIF15,
KIF18A, KIF1A, KIF1B, KIF20A, KIF20B, KIF21A, KIF22, KIF2C, KIF3A, KIF3B, KIFBP, KIFC2, KIN, KITLG, KLC4, KLF2, KLHDC10, KLHDC4, KLHDC8B, KLHDC9, KLHL12, KLHL20, KLHL21, KLHL22, KLHL27,
KLHL32, KLK6, KLK8, KLRC4-KLRK1, KLRG1, KMT2A, KMT2D, KMT2E, KMT5A, KMT5B, KNL1, KNOP1, KPNA2, KPNA5, KPNA6, KPNB1, KPTN, KRABD2, KRAS, KRR1, KRT15, KRT18, KRT19, KRT7, KRT8,
KRT80, KRTAP2-3, KRTAP2-4, KRTCAP2, KRTDAP, KSR2, KTN1, KXD1, KYAT1, LACTB, LACTB2, LAMB2, LAMB3, LAMC2, LAMP1, LAMTOR1, LAMTOR2, LAMTOR3, LAMTOR4, LAMTOR5, LANCL1, LAP3, LAPTM4B, LARP1, LARP4,
LARS2, LAS1L, LASP1, LAT2, LATS1, LBHD1, LCA5L, LCN2, LDAH, LDB1, LDHA, LDHD, LEKR1, LEMD2, LEMD3, LENG8, LEO1, LETMD1, LGALS1, LGALS3BP, LGALS8, LGI4, LGMN, LIAS, LIF,
LIG3, LIG4, LIMA1, LIMD1, LIMK1, LIMS1, LIN37, LIN7C, LLGL2, LLPH, LMAN2, LMBRD1, LMBRD2, LMF1, LMF2, LMNA, LMNB1, LMTK2, LMX1B, LNPEP, LNPK, LOC730098, LONP1, LONP2, LOXL2,
LPIN1, LPIN3, LPP, LRAT, LRATD2, LRCH3, LRIF1, LRP12, LRP3, LRP6, LRPAP1, LRPPRC, LRR1, LRRC1, LRRC14, LRRC28, LRRC37A3, LRRC40, LRRC41, LRRC42, LRRC46, LRRC47, LRRC49, LRRC57, LRRC59,
LRRC8A, LRRC8C, LRSAM1, LSG1, LSM10, LSM5, LSM8, LSP1, LSR, LTA4H, LTAP1, LTBP1, LTBP4, LTN1, LTV1, LUC7L2, LUC7L3, LYAR, LYPD5, LYPLAL1, LYRM1, LYSMD1, LZIC, LZTR1, LZTS2,
M1AP, MAB21L4, MACROH2A2, MAD1L1, MAD2L1BP, MADCAM1, MAF1, MAFA, MAFF, MAGEB2, MAGOH, MAGOHB, MAK16, MALL, MALSU1, MAML2, MAML3, MAMSTR, MAN1A2, MAN1B1, MAN2C1, MANBAL, MAP1LC3B, MAP2K2, MAP2K3,
MAP2K7, MAP3K13, MAP3K14, MAP3K20, MAP3K3, MAP3K7, MAP3K8, MAP4, MAP4K1, MAPK14, MAPK15, MAPK1IP1L, MAPK6, MAPKAP1, MAPKAPK5, MAPKBP1, MAPRE2, MARCHF6, MARCHF7, MARCHF9, MARS1, MARS2, MASP2, MAST4, MAT2A,
MAT2B, MATCAP2, MATN1, MATR3, MAX, MAZ, MBD4, MBD6, MBNL1, MBOAT7, MBTPS1, MBTPS2, MC1R, MCC, MCCC1, MCCC2, MCEE, MCF2L, MCFD2, MCL1, MCM10, MCM2, MCM4, MCM5, MCM7,
MCM8, MCMBP, MCOLN1, MCTP2, MDC1, MDFI, MDH1, MDH1B, MDH2, MDM2, MDM4, MDN1, MDP1, ME2, MEAK7, MECR, MED10, MED13, MED15, MED16, MED17, MED18, MED21, MED22, MED23,
MED24, MED27, MED28, MED29, MED4, MED6, MED8, MEF2A, MEF2B, MEGF11, MEMO1, MEPCE, MET, METAP1, METAP1D, METAP2, METTL1, METTL14, METTL15, METTL16, METTL17, METTL21A, METTL22, METTL23, METTL25,
METTL25B, METTL27, METTL2A, METTL2B, METTL3, METTL4, METTL5, METTL8, METTL9, MEX3C, MFAP3, MFF, MFN1, MFSD11, MGAT2, MGAT5B, MGME1, MGRN1, MIA2, MIA3, MICALL1, MICB, MICOS13, MIDN, MIF,
MIGA1, MIIP, MIMS1, MINDY1, MINDY3, MIPEP, MIS18BP1, MISFA, MITD1, MIX23, MKI67, MKKS, MKNK1, MKRN1, MKRN2, MKRN3, MKS1, MLEC, MLF2, MLH1, MLH3, MLLT1, MLST8, MMACHC, MMS19,
MMS22L, MMUT, MNAT1, MND1, MNT, MNX1, MOB4, MOCS3, MOGS, MOK, MORF4L1, MORF4L2, MPDU1, MPHOSPH10, MPHOSPH9, MPI, MPLKIP, MPPE1, MPV17, MPZL3, MRM1, MRM3, MRNIP, MRO, MROH8,
MRPL1, MRPL10, MRPL11, MRPL12, MRPL13, MRPL16, MRPL17, MRPL18, MRPL19, MRPL2, MRPL20, MRPL21, MRPL22, MRPL24, MRPL27, MRPL3, MRPL30, MRPL32, MRPL33, MRPL34, MRPL35, MRPL36, MRPL38, MRPL39, MRPL40,
MRPL43, MRPL44, MRPL45, MRPL46, MRPL47, MRPL48, MRPL49, MRPL50, MRPL52, MRPL53, MRPL54, MRPL55, MRPL58, MRPL9, MRPS10, MRPS11, MRPS14, MRPS15, MRPS16, MRPS17, MRPS18A, MRPS18B, MRPS18C, MRPS21, MRPS22,
MRPS23, MRPS24, MRPS25, MRPS27, MRPS28, MRPS31, MRPS33, MRPS34, MRPS35, MRPS5, MRPS6, MRPS7, MRRF, MRS2, MRTFA, MRTO4, MSANTD3, MSL1, MST1, MT-ND4, MT1E, MT1X, MT2A, MTA2, MTARC2,
MTBP, MTCH2, MTERF1, MTERF3, MTERF4, MTF1, MTF2, MTFR1, MTG2, MTHFD2, MTHFD2L, MTHFS, MTIF2, MTIF3, MTLN, MTMR2, MTMR4, MTMR9, MTO1, MTOR, MTPAP, MTRES1, MTREX, MTRF1, MTRFR,
MTRR, MTX3, MUC1, MUC6, MUS81, MUTYH, MVB12A, MVD, MVK, MXI1, MYBBP1A, MYC, MYCBP2, MYD88, MYEOV, MYG1, MYH9, MYL12A, MYL12B, MYL6, MYLIP, MYNN, MYO18A, MYO1C, MYO1E

Transcription factor: RNGTT (RNA guanylyltransferase and 5'-phosphatase)
